Organism: Bos taurus
Source: Gene Ontology annotations
Aspect: biological process
Evidence codes: IEA electronic annotation

Genes annotated directly (2):
- GDF2 (growth differentiation factor 2): involved in, IEA
- TGFBR3 (transforming growth factor beta receptor 3): involved in, IEA

Further genes annotated to more specific terms (58):
FERMT1, STK11, CDKN2B, EP300, ACVRL1, TGFB1, GIPC1, NODAL, INHBA, BMP4, TWSG1, TSC22D1, BMP10, SMAD2, THBS1, CITED2, ILK, KDR, FBXL15, LRG1, ARK2C, GDF7, KCP, NRROS, BMP7,
CREBBP, HSP90AB1, TGFB2, NOTCH1, BMP5, HIPK2, ADISSP, GDF5, SNW1, ELAPOR2, GDF11, BMP6, FLCN, BMPR2, CSNK2B, GDF6, PPP1R8, ZEB2, TGFB1I1, ENG, FKBP8, NGLY1, ZNF423, CRB2, ACVR1B,
SULF1, UBE2O, CDKN1C, CDH5, MYOCD, SDCBP, SMAD3, NUP93

GO term: positive regulation of transmembrane receptor protein serine/threonine kinase signaling pathway
Any process that increases the rate, frequency, or extent of the series of molecular signals generated as a consequence of a transmembrane receptor serine/threonine kinase binding to its physiological ligand.
Identifier: GO:0090100
Synonyms: positive regulation of transmembrane receptor protein serine/threonine kinase signalling pathway
Parent terms: is a positive regulation of signal transduction; is a regulation of transmembrane receptor protein serine/threonine kinase signaling pathway
Regulates: positively regulates cell surface receptor protein serine/threonine kinase signaling pathway
Child terms with annotated genes: positive regulation of transforming growth factor beta receptor signaling pathway (22); positive regulation of BMP signaling pathway (21); positive regulation of activin receptor signaling pathway (2); positive regulation of SMAD protein signal transduction (22)
